COPII receptor activity
Schizosaccharomyces pombe, Gene Ontology annotations

Binding specifically to a substance (cargo) to deliver it to a COPII transport vesicle. Cargo receptors span a membrane (either the plasma membrane or a vesicle membrane), binding simultaneously to cargo molecules and coat adaptors, to efficiently recruit soluble proteins to nascent vesicles.

Identifier: GO:0097020
Parent terms: is a cargo receptor activity
Aspect: molecular function
Evidence codes: IBA biological aspect of ancestor; IEA electronic annotation; IMP mutant phenotype; ISO sequence orthology; TAS traceable author statement

Genes annotated directly (6):
- SPOM_SPCC613.03 (calcium ion binding protein): enables, IMP (has input meu17) PMID:41203586
- erv14 (cornichon family protein Erv14): enables, ISO
- emp46 (lectin family glycoprotein receptor): enables, IMP (has input meu17) PMID:41203586
- svp26 (protein SVP26): enables, IEA; IBA
- cor1 (cornichon family protein): enables, TAS PMID:41676957
- erv29 (cargo receptor protein): enables, ISO
